microRNA set: GO0006401 rna catabolic process
Species: Homo sapiens
Database: miEAA, miRWalk GO mature

microRNAs (33):
hsa-miR-1-3p hsa-miR-1229-3p hsa-miR-124-3p hsa-miR-125b-5p hsa-miR-132-3p hsa-miR-155-5p hsa-miR-16-5p hsa-miR-186-5p hsa-miR-18a-3p hsa-miR-192-5p hsa-miR-197-3p hsa-miR-200b-3p hsa-miR-203a-3p hsa-miR-215-5p hsa-miR-221-3p hsa-miR-222-3p hsa-miR-24-3p hsa-miR-25-3p hsa-miR-26b-5p hsa-miR-27b-3p hsa-miR-30c-5p hsa-miR-320a-3p hsa-miR-328-3p hsa-miR-331-3p hsa-miR-335-5p
hsa-miR-484 hsa-miR-505-5p hsa-miR-615-3p hsa-miR-7-5p hsa-miR-760 hsa-miR-874-3p hsa-miR-9-5p hsa-miR-98-5p
